529 min post first-cleavage Ce
Caenorhabditis elegans, WormBase development annotations

The time period encompassing the 529th minute post first cleavage at 20 Centigrade with respect to Sulston's lineage tree.

Identifier: WBls:0000640
Parent terms: is a occurrent; is a C. elegans life stage occurring during 3-fold embryo; part of 3-fold embryo Ce

Genes expressed at this stage: WBPaper00040986 (56):
alr-1 ama-1 attf-4 C25D7.10 C50F7.5 cdc-5L ceh-16 ceh-21 ceh-41 ceh-43 ceh-6 cep-1 cnd-1 dhhc-10 die-1 dsl-1 egl-27 egl-5 elt-1 elt-6 eor-1 F21D5.9 fkh-4 gadr-1 ges-1
glp-1 lin-26 lin-39 lsy-27 mab-5 madf-10 mnm-2 moe-3 myrf-2 nfyb-1 nhr-171 nhr-23 nhr-25 nhr-49 nhr-68 nhr-69 pal-1 pgp-3 pha-4 R144.3 rad-54.L2 rbm-26 saeg-2 sdz-28 sup-37
swsn-7 tbx-8 tps-2 ttx-3 unc-130 zip-8
